Organism: Caenorhabditis elegans
Source: Gene Ontology annotations
Aspect: biological process
Evidence codes: IBA biological aspect of ancestor

Genes annotated directly (2):
- daf-2 (Insulin-like receptor subunit beta;Protein kinase domain-containing protein;receptor protein-tyrosine kinase): involved in, IBA
- asps-1 (TUG ubiquitin-like domain-containing protein): involved in, IBA

Further genes annotated to more specific terms (6):
pck-1 pck-2 pck-3 hxk-1 hxk-2 hxk-3

GO term: glucose homeostasis
Any process involved in the maintenance of an internal steady state of glucose within an organism or cell.
Identifier: GO:0042593
Parent terms: is a carbohydrate homeostasis
Child terms with annotated genes: intracellular glucose homeostasis (6)
